RHIZOMELIC LIMB SHORTENING WITH DYSMORPHIC FEATURES
Homo sapiens, Rat Genome Database disease ontology annotations

A disease characterized by rhizomelic shortening of upper and lower extremities and variable dysmorphic features, including macrocephaly, prominent forehead, depressed or broad nasal bridge, and micrognathia.

Identifier: DOID:9003152
Synonyms: PKDCC-related condition; RLSDF
Parent terms: is a bone development disease; is a Multiple Abnormalities
Evidence codes: IAGP association of genotype and phenotype

Genes annotated directly (1):
- PKDCC (protein kinase domain containing, cytoplasmic): IAGP from ClinVar; IAGP from OMIM; IAGP from ClinVar PMID:16199547; 3 more
